Organism: Danio rerio
Source: Gene Ontology annotations
Aspect: biological process
Evidence codes: IEA electronic annotation

Genes annotated directly: involved in, IEA (16):
- polg (polymerase (DNA directed), gamma)
- lig3 (DNA ligase 3)
- polb (polymerase (DNA directed), beta)
- mtmr7a (myotubularin related protein 7a)
- pole (polymerase (DNA directed), epsilon)
- polk (polymerase (DNA directed) kappa)
- zgc:174696 (zgc:174696)
- dntt (deoxynucleotidyltransferase, terminal)
- si:dkey-150i13.2 (si:dkey-150i13.2)
- polq (polymerase (DNA directed), theta)
- dapk2b (death associated protein kinase 2b)
- cuzd1.1 (CUB and zona pellucida like domains 1, tandem duplicate 1)
- hspa12b (heat shock protein family A (Hsp70) member 12B)
- im:7147916 (im:7147916)
- ahcy (adenosylhomocysteinase)
- lig1 (DNA ligase 1)

Further genes annotated to more specific terms (23):
- acd (ACD shelterin complex subunit and telomerase recruitment factor)
- dtl (denticleless E3 ubiquitin protein ligase adapter)
- gar1 (GAR1 ribonucleoprotein)
- hmbox1a (homeobox containing 1a)
- hmbox1b (homeobox containing 1 b)
- nhp2 (NHP2 ribonucleoprotein homolog (yeast))
- nop10 (NOP10 ribonucleoprotein homolog (yeast))
- pcna (proliferating cell nuclear antigen)
- pola1 (polymerase (DNA directed), alpha 1)
- pold3 (polymerase (DNA-directed), delta 3, accessory subunit)
- pold4 (DNA polymerase delta 4, accessory subunit)
- polh (polymerase (DNA directed), eta)
- primpol (primase and polymerase (DNA-directed))
- rad50 (RAD50 homolog, double strand break repair protein)
- rev1 (REV1 DNA directed polymerase)
- rev3l (REV3 like, DNA directed polymerase zeta catalytic subunit)
- rpa1 (replication protein A1)
- spata22 (spermatogenesis associated 22)
- sprtn (SprT-like N-terminal domain)
- sycp1 (synaptonemal complex protein 1)
- tep1 (telomerase-associated protein 1)
- terf2 (telomeric repeat binding factor 2)
- vcp (valosin containing protein)

GO term: DNA biosynthetic process
The biosynthetic process resulting in the formation of DNA.
Identifier: GO:0071897
Synonyms: DNA anabolism; DNA biosynthesis; DNA formation; DNA synthesis
Parent terms: is a DNA metabolic process; is a nucleic acid biosynthetic process
Child terms with annotated genes: DNA synthesis involved in DNA repair (5); RNA-templated DNA biosynthetic process (19); DNA synthesis involved in DNA replication (8)
